# brain imaging

Organism: Homo sapiens
Source: Harmonizome dataset GAD Gene-Disease Associations
Set type: disease
Association: gene-disease associations curated from genetic association studies
Measurement: genetic association by data aggregation from genome-wide association and other genetic association studies

Non-invasive methods of visualizing and measuring the CENTRAL NERVOUS SYSTEM, especially the brain, by various imaging modalities e.g. CT scan (Experimental Factor Ontology, EFO_0004346)

Genes (7):
APOE NXPH1 UBE2D1 EPHA4 LOC642487 TP63 TOMM40
